Organism: Homo sapiens
Source: Human Phenotype Ontology gene annotations

Genes with this phenotype in their diseases (1):
- GNPTAB (N-acetylglucosamine-1-phosphate transferase subunits alpha and beta): mucolipidosis type III, alpha/beta (OMIM:252600)

Phenotype: Soft tissue swelling of interphalangeal joints
Identifier: HP:0006162
Synonyms: Soft tissue swelling of hinge joints
Parent terms: is a Abnormal phalangeal joint morphology of the hand
